PRKAG2 (protein kinase AMP-activated non-catalytic subunit gamma 2)
Homo sapiens, KEA3, PhosphoSitePlus 2021 library

Content: substrates from PhosphoSitePlus

Substrates (5):
- NEDD4L (NEDD4 like E3 ubiquitin protein ligase)
- RRN3 (RNA polymerase I transcription factor RRN3)
- SKP2 (S-phase kinase associated protein 2)
- SRSF1 (serine and arginine rich splicing factor 1)
- STIM1 (stromal interaction molecule 1)
